ubiquitin-like protein conjugating enzyme activity
Schizosaccharomyces pombe, Gene Ontology annotations

Isoenergetic transfer of a ubiquitin-like protein (ULP) from one protein to another molecule, usually another protein, via the reaction X-SCP + Y = Y-SCP + X, where both the X-SCP and Y-SCP linkages are thioester bonds between the C-terminal amino acid of SCP and a sulfhydryl side group of a cysteine residue.

Identifier: GO:0061650
Synonyms: small conjugating protein conjugating enzyme activity
Parent terms: is a ubiquitin-like protein transferase activity
Child terms with annotated genes: ubiquitin conjugating enzyme activity (12); Atg12 conjugating enzyme activity (1); NEDD8 conjugating enzyme activity (1); SUMO conjugating enzyme activity (2); Atg8-family conjugating enzyme activity (1)
Aspect: molecular function
Evidence codes: IEA electronic annotation

Genes annotated directly: enables, IEA (7):
hus5, rhp6, ubc1, ubc11, ubc13, ubc15, ubc7

Further genes annotated to more specific terms (10):
- atg10 (autophagy C terminal domain family protein)
- atg3 (autophagy-associated protein Atg3)
- mms2 (ubiquitin-conjugating enzyme Mms2)
- uba2 (SUMO E1-like activator enzyme Uba2)
- ubc12 (NEDD8-conjugating enzyme Ubc12)
- ubc14 (ubiquitin conjugating enzyme Ubc14)
- ubc16 (ubiquitin conjugating enzyme Ubc16)
- ubc4 (ubiquitin-conjugating enzyme Ubc4)
- ubc6 (ubiquitin conjugating enzyme Ubc6)
- ubc8 (ubiquitin conjugating enzyme Ubc8)
